# autolysosome

Organism: Danio rerio
Source: Gene Ontology annotations
Aspect: cellular component
Evidence codes: IEA electronic annotation; ISS sequence or structural similarity

A type of secondary lysosome in which a primary lysosome has fused with the outer membrane of an autophagosome or amphisome. It is involved in the second step of autophagy in which it degrades contents with acidic lysosomal hydrolases.

Genes annotated directly (1):
- ncoa4 (nuclear receptor coactivator 4): located in, ISS; IEA

Identifier: GO:0044754
Synonyms: AVd; degrading autophagic vacuole
Parent terms: is a secondary lysosome
